GO term: regulation of protein catabolic process
Species: Dictyostelium discoideum
Database: Gene Ontology annotations
Description: Any process that modulates the frequency, rate or extent of the chemical reactions and pathways resulting in the breakdown of a protein by the destruction of the native, active configuration, with or without the hydrolysis of peptide bonds.
Identifier: GO:0042176
Synonyms: regulation of cellular protein breakdown; regulation of cellular protein catabolic process; regulation of cellular protein catabolism; regulation of cellular protein degradation; regulation of protein breakdown; regulation of protein catabolism
Parent terms: is a regulation of catabolic process; is a regulation of protein metabolic process
Regulates: regulates protein catabolic process
Child terms with annotated genes: negative regulation of protein catabolic process (3); positive regulation of protein catabolic process (8); regulation of proteasomal protein catabolic process (12); regulation of ubiquitin-dependent protein catabolic process (11)
Aspect: biological process
Evidence codes: IEA electronic annotation

Genes annotated directly (3):
- psmD3 (26S proteasome non-ATPase regulatory subunit 3): involved in, IEA
- psmD2 (26S proteasome non-ATPase regulatory subunit 2): involved in, IEA
- psmD1 (26S proteasome non-ATPase regulatory subunit 1): involved in, IEA

Further genes annotated to more specific terms (15):
commd1, DDB_G0281319, DDB_G0267718, DDB_G0292886, DDB_G0285813, DDB_G0293362, cdc20, DDB_G0269608, DDB_G0286565, cdh1, DDB_G0277075, usp14, DDB_G0287543, psmE3, psmF1
